Organism: Homo sapiens
Source: ChEA3 tissue library, fibroblast
Content: genes co-expressed with the factor in samples of this tissue

Co-expressed genes (300):
IGLV3-21, PCSK5, CH17-60O17.5, PMEL, PLVAP, EQTN, IGLV2-5, MMRN1, C2CD4B, SELE, OS9, RP11-275A14.1, OFD1P11Y, DAZ1, MOB3B, HLA-DRB3, HLA-DRA, EFNA1, IGLL5, ELOCP17, RP11-498E11.2, SH3TC1, TYR, IGLV1-47, HES5,
USP17L16P, USP17L21, USP17L17, MLANA, FDCSP, LINGO2, USP17L20, HLA-DRB1, USP17L19, XKRYP3, CCL23, GARIN3P1, IGKV3-15, OFD1P5Y, RP11-55C6.1, IGLC3, MIA, CCL21, AGAP2, IGHG1, IGHV3-73, C9orf72, MITF, DEFB127, RP11-294C11.2,
TSPAN31, IGLJ3, CDRT15P5, IFT74, TFF3, CCL14, CRTAC1, IGKJ4, PLAA, JUND, CDK4, IGHV4-39, IGKC, CAAP1, AP000648.6, OR4A12P, OFD1P13Y, PECAM1, USP17L14P, IGHG2, IGLV3-9, IGHG3, AC141272.1, IGLV2-14, IGKJ2,
IGHV3-20, IGHV1OR15-2, AC233755.2, IGHV1-69, RIPK4, IGKJ1, IGHV3-53, IGHV2-5, IGLJ2, IGHV3-11, IGHV1-24, IGHV3-49, IGKV1-27, IGKV1-9, IGKV2D-28, RPL38P1, IGKV3-20, IGHV3-7, IGKV1D-39, IGLC2, IGHV1-2, IGKV3D-15, IGHV3-23, CITED1, IGHV1-58,
IGKV4-1, IGKV2-28, IGHV1-18, TSFM, IGHGP, JUNB, IGKV3-11, RP11-48L13.1, IGHJ4, OR10J4, IGLV1-40, MTCO3P20, OR4D5, DEFB116, ACKR1, CH17-212P11.4, IGHJ5, IGKV1-5, IGHG4, USP17L9P, IGHV3-19, IGLV6-57, CYP27B1, IRF4, VN1R76P,
NFKBIA, RAMP2, OFD1P10Y, OR8K2P, TNFRSF4, IGHV4-59, IGHV3-33, ST6GALNAC2, IGHV1-69-2, IGHV3-43, ROPN1B, ME2P1, VN1R10P, METTL1, DAZ2, SPP1, USP17L10, IGKV1-39, PIM3, SIRPD, RP11-1396O13.13, TRBV2, GIMAP7, IGKV1-6, DEFB126,
RP11-20D14.4, GRAP, HSPA1A, CD74, IGKV1-33, CYP27A1, CDH5, RP11-726G1.1, IGHV3-48, MBP, RP11-704M14.2, DNAJA4, DEFB131A, ZYG11AP1, ZNF736P12Y, ARC, OFD1P9Y, OR52S1P, RP11-618I10.3, ONECUT1, RP11-416K24.1, SPTSSA, PLA2G2A, CDH19, SELP,
BCL6B, IGHA1, PGBD4P2, BCRP9, OR10K2, AKR1C8, USP17L2, AC110754.3, DUTP4, RP11-79J24.1, SLC29A4P1, IGKV3OR22-2, CENPUP2, CBX1P5, RP11-51E20.1, GOLGA2P6, OR4K5, AC115115.4, RP11-558F24.2, IRGC, CACNG3, CST8, PGLYRP2, MEP1AP4, RP5-964H19.2,
HDC, RPL23AP22, DMRTB1, PAX2, KLF8P1, BOD1L2, KYNUP3, RPL6P21, SLC25A5P9, EPO, ABHD17AP6, OR11G1P, ICOS, RP11-301G19.2, IGHV2-70, CD93, SBK3, AC009541.1, OR4K14, FCGR3B, AF165138.7, PGAM1P11, RP11-959F10.5, MPO, ZNF705D,
LMX1A, SFTPC, PAX3, TNFRSF14, SPRR2E, RP11-231I13.2, TECTB, RP11-527L4.9, RTEL1P1, MROH2B, ZFP36, AC140725.8, GIMAP6, RP11-548K12.13, IGHV3-30, IZUMO3, LCE1B, PRR9, XXBAC-BPG13B8.11, GFRA3, VWA5B2, RP11-536C10.2, AC006987.6, RP11-69H7.2, CDY22P,
MFSD12, USP17L24, USP17L25, USP17L26, ADAM20P1, FAM197Y9, RP11-313I2.10, HNRNPDP2, BX072566.1, ATP23, ECSCR, RP1-131F15.2, USP17L13, VWF, TRMT44, GPT, RP11-5A19.5, ENTPD8, CTD-2309H9.4, ST8SIA6, AC092638.2, OR52B1P, MRPS36P3, PLP1, RPL37AP1,
RPL29P2, NR4A1, HSPA6, IGKV5-2, GOLGA8S, CTA-326K9.1, RP11-638L3.4, RPS6P21, RP11-432M8.15, PPP1R15A, EGFL7, B4GALNT1, GAPDHS, APLN, HNF4GP1, TMEM238, RP11-325O24.5, OR10AF1P, ACTG1P16, CDY5P, CDY9P, HES1, CABLES1, AC013470.8, RP1

Transcription factor: SOX18 (SRY-box transcription factor 18)
